Organism: Mus musculus
Source: DIANA-TarBase v9

Targets supported by HITS-CLIP (69):
Bmp2k Lmtk2 Ddx23 Gm27021 Trp53inp2 Mitf Exoc5 Fibp Map3k7 Capza2 Pspc1 Tapbp Fbxo32 Cand2 Ide Kdm5b Xpo5 Pogk Usp54 Bag1 Smtn Ttn Casp8ap2 Emc8 Ppm1m
Lmo7 Stat2 Dync1h1 Ctnna1 Klf13 Zeb1 Inafm2 Usp28 Tor1aip1 Ppp1r3a Nhlrc2 Midn Aaas Vwa8 Pxmp2 Kank1 Acaca Pakap 1110002E22Rik Lpgat1 Pml Fam20b Ppa2 Wapl Csnk1a1
Hp1bp3 Thsd7a Zfp532 Vcl Ptpn3 Adcy5 Psmc4 Polr1e Echs1 Dsp Bcl11b Klf4 Setd2 Agps Zfr AI837181 Ubqln4 Decr1 Rhno1

microRNA: mmu-miR-7015-3p
